Vacuolar myopathy
Homo sapiens, Enrichr library Rare Diseases GeneRIF ARCHS4 Predictions

Set type: genes associated with a disease
Resource: https://www.ncbi.nlm.nih.gov/gene/about-generif

Genes (200):
KLHL31, CAVIN4, GYS1, PLPP7, MACROD1, PDLIM3, PPP1R3C, AC013461.1, YBX3, MYBPC2, LRRC14B, ASB11, OBSCN, PHKA1, ANKRD2, MYL11, CKMT2, CYB5R1, CASQ1, CA3, MYH7, LRRC39, FHL1, RTN2, FXYD1,
STYXL2, ATP2A1, CALML6, SLN, SYNPO2L, MYL1, HHATL, MYO18B, MUSTN1, TNNT3, RP11-451G4.2, SYNM, MYADML2, NT5C1A, ACTN3, PFKFB1, ADPRHL1, UCP3, AMPD1, PYGM, MYOM3, MYH1, DUSP3, ALPK3, KLHL38,
HSPB2-C11orf52, FYCO1, RP11-766F14.2, COX6A2, ANKRD23, TMEM38A, WI2-1896O14.1, TNNI2, SNTA1, FBXO40, TTN, SPEG, ASB5, ADSS1, CMYA5, PTP4A3, AGL, HSPB8, GPD1L, CLTCL1, STBD1, COQ8A, CACNA1S, NRAP, FHL3,
XIRP2, DUSP29, ACO2, MYO18A, KIF1C, TPM2, HJV, KCNJ12, MYOZ1, NEB, LRRC20, SRL, USP13, TXLNB, PEBP4, ABRA, SMTNL1, LDHD, ATP2A2, PRKAG3, SMYD1, TCEA3, LMOD2, PPDPFL, DCAF6,
MYOM1, POPDC3, MYOM2, TRIM63, GAMT, SLC25A4, TRIM54, SCN4A, PGAM2, PPP1R3A, TMEM52, STAC3, RYR1, MYOZ3, CRAT, NFE2L1, HRC, MYOT, ABLIM2, PFKM, FITM1, MYPN, UNC45B, PACSIN3, SGCG,
MYBPC1, PROB1, SYPL2, MSS51, OGDH, ASB15, RBM24, CLCN1, SMTNL2, SH3BGR, ASB2, CACNG1, PGM1, LDB3, OPTN, SHISA4, BIN1, DES, TACC2, CKM, MFN2, ART1, ACTN2, CSRP3, SMCO1,
TRIP10, TNNC2, KLHL41, ASB10, KLHL40, SGCA, TNNI1, MYF6, YIPF7, JPH2, HSPB6, CORO6, TRDN, SMPX, VGLL2, XIRP1, TNNC1, RPL3L, DHRS7C, S100A1, SRPK3, MYLK2, APOBEC2, DNASE1L1, CH17-472G23.4,
SEMA6C, ACTA1, SVIL, TNNT1, MYH2, CAND2, RPL7P3, CLIC5, PERM1, ENO3, TMOD4, C10orf71, LRRC2, MYL3, DUSP13B, PRKACA, JPH1, FBP2, PDE4DIP, SYNPO, KBTBD12, TCAP, LMCD1, MB, ART3
